Organism: Rattus norvegicus
Source: Rat Genome Database disease ontology annotations
Evidence codes: ISO sequence orthology

Genes annotated directly (1):
- Lmna (lamin A/C): ISO from OMIM; ISO from ClinVar PMID:10080180

Disease: familial partial lipodystrophy type 2
A familial partial lipodystrophy characterized by autosomal dominant inheritance of loss of subcutaneous fat from the limbs and trunk that has material basis in mutation in the LMNA gene on chromosome 1q21.
Identifier: DOID:0070202
Synonyms: Dunnigan syndrome; familial lipodystrophy of limbs and lower trunk; familial partial lipodystrophy Dunnigan type; FPLD2; partial lipodystrophy, Dunnigan
Parent terms: is a familial partial lipodystrophy; is a autosomal dominant disease; is a Laminopathies
